# Embryonic Lethality, Complete Penetrance MP:0011092

Organism: Mus musculus
Source: Enrichr library MGI Mammalian Phenotype Level 4 2024
Set type: genes associated with a phenotype
Resource: http://www.informatics.jax.org/

Genes (406):
Ckap5, Chordc1, Chd1, Fth1, Herc2, Erbb2, Crkl, Specc1l, Hcn4, Aplp2, Prpf3, Kdr, ATP5MF-PTCD1, Tgfbr1, Pnkp, Cnot3, Asf1a, Kat2a, Map2k7, Pigk, Tra2b, Slc3a2, Syf2, Nmnat1, Rbm14,
Myocd, Htt, Usp8, Itgb1, Dab2, Gcn1, Cdk1, Gabrg2, Uso1, Kit, Foxa2, Ess2, Psen1, Nfya, Extl3, Gnl3, Strip1, Abi1, Ppp6c, Men1, Vps52, Foxf1, Dnmt1, ZNF597, Dnajc24,
Uba6, Chd8, Brca1, Pax6, Ezh2, Kmt2b, Apc, Mtfmt, Echs1, Arrdc3, C1galt1, Disp1, Dock4, Qki, E2f3, Col4a1, Puf60, Ncoa6, Brca2, Gpx4, Slc25a32, WASH2P, Actl6a, Tet1, Ddc,
Ryr2, Elf5, Coq6, Hic2, Etv5, Med12, Kat14, Chd4, Dcp2, Tpm2, Grpel1, Ttn, Zic3, Zfp335, Slc8a1, Dync2li1, Bmp4, Hdac1, Mir137, Porcn, Elac2, Cnot4, Kras, Letm1, Cox15,
Ajuba, Tpm1, Rap1a, Hmgcr, Snai1, Clp1, Mcrs1, Foxd3, Supt16, Pgam1, Dbi, Firrm, Cbfb, Gcm1, Dhps, Erc1, Mllt1, Washc5, Nampt, Fgfr1, Twist1, Sox18, Colgalt1, Rnaseh2b, Thbd,
Mthfd1, Lamc1, Hand1, Cenpc1, Trrap, Nkx2-5, Jak2, Dynlrb1, Abcb10, Sqle, Trpm7, Noc3l, Terf2, Tln1, Tanc2, Glul, Hspa9, Ptch1, Pgm1, Vps35, Pcyt2, Ssb, Bub1b, Upf2, Sox9,
Spring1, Zfat, Brpf1, Fbxw7, Efnb2, Cerkl, Nr6a1, Dnaaf2, Acvr1b, Slc7a5, Pofut2, Rnh1, Asah1, Mre11a, Klf5, Nsf, Ranbp2, Mgst1, Ppp2r1a, Kitl, Crebbp, Tyr, Rpl24, Greb1l, Tead4,
Ptpn11, Cyfip1, Derl1, Get3, Usp39, Gak, Paxip1, Tpt1, Ldb1, Mtor, Incenp, Fam20b, Ppil1, Recql4, Tead1, Cripto, Dyrk1a, Myh10, Gga2, Slc27a4, Rptor, Usp7, Bud23, Eif3m, Ankfy1,
Fbxl5, S100a8, Pparg, Nsun4, Pafah1b1, Cul5, Rpl27a, Casp8, Tmem258, Ptma, Wdr77, Phb2, Fktn, Haus6, Rabl3, Pi4ka, Trim28, Tpx2, Cdx2, Rad9b, Ncaph2, Rmi1, Gclc, Mastl, Fmnl1,
Espl1, Col3a1, Ift54, Pitx2, Ift140, Sdhb, Aars2, Mcm3ap, Tbx3, Blm, Atm, Dph1, Rtn4, Npm1, Sbds, Taf7, Rps20, Epor, Rac1, Cdh1, Sox10, Fech, Brd4, Dctn1, Mcm4,
Arf4, Fbn1, Foxo1, Arid4b, Cdh5, Pik3r1, Htr2b, Egfr, Pno1, Notch1, Sec63, Aldh1a2, Gata4, Aurka, Slc34a2, Pten, Ybx1, Rpl5, Smarca4, Cdc73, Bloc1s1, Capns1, Nsrp1, Csde1, Cdk7,
Psmd4, Plk4, Isl1, Uqcrc1, Myo18a, Pdha1, Pmm2, Gdf3, Mterf4, Srf, Hdac3, Mtr, Ube2m, Prpf31, Plcg1, Ctnnb1, Wt1, Map2k4, Rps19, Fadd, Tinf2, Rpl38, Cpt1b, Ss18, Smad2,
Smo, Ndufa13, Rif1, Trim59, Rasa3, Use1, Flcn, Gata6, Phb1, Rmrp, Yeats4, TP53BP2, Oxsr1, Mphosph8, Ncstn, Taok3, Suz12, Rb1, Faf1, Cpt1a, Pknox1, Clcc1, Nars1, Srcap, Sdhd,
Zpr1, Vps25, Usp22, Septin7, Tab2, Gata2, Nrp1, SLC52A1, Upf3a, Pcsk5, Stk11, Prmt5, Polr3a, Pgp, Aebp2, Cdc50a, Dhx30, Ctdp1, Mybbp1a, Nat10, Cacnb2, Gtf2i, Kmt2a, Pik3r4, Dnm2,
Fn1, Rnf31, Wnt7b, Med1, Thap1, Rpl10a, Drosha, Smc3, Impdh2, Glg1, Fkbpl, Arnt, Ctnnbl1, Chd7, Kcna1, Hgs, Tardbp, Eif3f, Pik3ca, Bmp2, Arid3b, Hnf4a, Mecr, Lrp1b, Csnk1a1,
Parn, Prkci, Smc2, Mterf1a, Nf2, Hemk2, Yy1, Col1a1, Shoc2, Kmt5a, Opa1, Ccnb1, Wdr55, Terf2ip, Tle3, Strn, Prag1, Bub1, Rad51c, Mdm2, Smn1, Gabpa, Axin1, Ncaph, Slc19a1,
Gpi1, Rab6a, Tfrc, Gss, T, Wtap
